Anemia
Homo sapiens, miEAA, MNDR precursor

microRNAs (3):
hsa-mir-34a, hsa-mir-26b, hsa-mir-151a
